Organism: Homo sapiens
Source: DisGeNET, all sources
Class: Mental or Behavioral Dysfunction

Score below 0.1, mostly text-mined (6):
- AGRP (agouti related neuropeptide)
- OPN1SW (opsin 1, short wave sensitive)
- SMS (spermine synthase)
- ARTN (artemin)
- RSS
- BED (Bornholm eye disease)

Disease: Distorted body image
UMLS: C0558116
